NEDD8 activating enzyme activity
Homo sapiens, Gene Ontology annotations

Catalysis of the initiation of the NEDD8 (RUB1) conjugation cascade.

Identifier: GO:0019781
Synonyms: RUB1 activating enzyme activity
Parent terms: is a ubiquitin-like modifier activating enzyme activity
Aspect: molecular function
Evidence codes: IBA biological aspect of ancestor; IDA direct assay; IEA electronic annotation

Genes annotated directly (2):
- UBA3 (ubiquitin like modifier activating enzyme 3): contributes to, IDA PMID:12740388 | enables, IDA PMID:10207026; IEA; IBA
- NAE1 (NEDD8 activating enzyme E1 subunit 1): contributes to, IDA PMID:12740388 | enables, IEA

Complexes and other annotated entities (1):
- NEDD8 E1 activating enzyme complex, NAE1-UBA3: enables, IDA PMID:17220875
